Organism: Escherichia coli K-12
Source: Gene Ontology annotations
Aspect: molecular function
Evidence codes: IBA biological aspect of ancestor; IDA direct assay; IEA electronic annotation

Genes annotated directly (2):
- rutF: enables, IEA
- ssuE: enables, IDA PMID:15882995; IEA; IBA

GO term: FMN reductase [NAD(P)H] activity
Catalysis of the reaction: FMNH2 + NAD(P)+ = FMN + NAD(P)H + H+. This reaction can utilize NADH and NADPH with similar reaction rates.
Identifier: GO:0008752
Synonyms: NAD(P)H dehydrogenase (FMN) activity
Parent terms: is a oxidoreductase activity, acting on the CH-NH group of donors, NAD or NADP as acceptor
Child terms with annotated genes: FMN reductase (NADPH) activity (1); FMN reductase (NADH) activity (1)
